# SRY (sex determining region Y)

Organism: Homo sapiens
Source: ChEA3 tissue library, retina
Content: genes co-expressed with the factor in samples of this tissue

Co-expressed genes (300):
RP11-576C2.1 TMSB4Y TBL1Y ANOS2P TXLNGY GPR143YP AC006115.6 KDM5D RP11-449I17.9 HMGB3P12 ARSDP1 KRTAP19-8 CSH1 RBPJP2 CENPVL1 RP11-141O19.1 RP5-1025A1.2 AMELY RPS4Y1 HCG4P5 FAM30B SEPTIN3 DDX3Y TRO NLGN4Y
GPR173 CACNG4 CRABP1 TUBA1A RP11-385J1.3 IGLVI-38 NCAN FRMPD3 USP9Y C14orf132 FAM131B VANGL2 ATAT1 RPS27P26 HNRNPA1 NAP1L1P2 ZNF618 RP11-140C18.2 CBLN2 RP11-15E1.4 RP11-182J1.14 POU2F2 CTB-167G5.7 ELAVL3 RPL12P47
NPIPA8 TMEM121B MARCKSL1 CPNE4 NXF4 NXF2B TMSB15A FSTL4 REEP1 RP1-20N2.7 NOVA2 DRP2 KRTAP22-2 CICP10 MEX3A SMPD3 AC231657.1 FAM238A SLC25A24P2 GDPD2 RIMS3 MTCYBP21 HMGB3 RBM4B TRARG1
AC015922.7 XKRYP1 XKRYP2 IGLV1-62 FXYD6 AC244489.1 SBK1 USP9YP14 DNMT3B TEX14BP SYNGAP1 SIX3 EPX CDH20 H3P6 RP11-132A1.6 RP11-451F20.1 RP11-293D9.2 NALF2 TFAP2D SLC7A3 CELF5 HMGN2P15 ERV3-1 PRRT2
PABPN1 NKAIN1 EFNB3 ZCCHC12 MSL1 GAP43 PIP4K2B ZNF736P7Y FAM90A13 SUGP2 PBX2 EBF3 SEZ6L NUDT11 ULK2 RPL21P133 ZNF711 STMN1 RBFOX2 PEG3 MAGEA8 KLF17P2 CRMP1 MAGED4 FERD3L
MAPT CPSF7 FAM238B ALPK3 LPAR2 TMEM35A MAGED4B CD24 SCUBE3 FXYD7 GNG2 MTCL2 DUXAP1 RALGPS1 KRTAP5-7 ARHGAP33 AF011889.5 AC108448.2 CDK5RAP3 POU4F1 KRTAP21-2 DCAF12L2 ZMAT1 PPP1R14C DACH2
PLCG1 WASF1 LRRC55 SHISA7 STMN2 P2RX3 GABBR1 PIRT PSD2 HCN3 ST8SIA2 OR2A25 HNRNPUL2 FGFBP3 DTX4 ZNF528 RRP7BP PI4KAP1 NAGK MLLT11 PI4KAP2 SNN PJA1 EMID1 SNCA
TMEM198B ALG1L11P RBPMS TCP11X2 TP53I11 ZNF521 JMJD7-PLA2G4B ZCCHC18 CSH2 PHC1 BCL9 NLGN3 MAGEE2 ZIC3 SRSF5 PNN DCAF7 FNDC5 SLC25A15P5 BARHL2 ABCC5 FOXN4 MTMR4 EOMES H2BW2
TUBB ARK2C TSPYL4 CD200 TMEM178A SHISA6 SALL4P6 ADAMTS18 LUC7L ADAM11 YPEL1 CUX2 TMSB15B ZHX2 PCDH19 CPNE9 DPYSL5 CALM2 ISLR2 IRX2 GTF2IP1 INA OLFM1 USP43 POGZ
KLHL14 RP11-266L9.6 RP11-599J14.2 FUS RTL5 ASXL3 RP11-411B10.5 INTS3 XPR1 CNR1 DPY19L3 EPHB1 RP11-444C12.1 SMARCE1 RBM5 MTNR1A DCX NSG1 AC009963.3 CHRNB3 RABL2A EIF1AY CNIH2 AGPAT4 SNAPC5P1
MATCAP1 TSTD2 AC009961.5 PARP6 SPIN3 MSH5-SAPCD1 ZSWIM5 RP11-420K14.3 CIMIP1 ZNF384 CERK KIAA0753 KLF7 DDX39B GTF2IP4 RPL7AP10 CTD-3018O17.5 CYP4F25P HSFY2 PKIA ADAM1A RBM17 POU6F2 ARGLU1 RP11-60C6.8
MAT2A ZFTA RP11-643G16.3 CCNL2 DNALI1 ANKRD62P1 FNBP1L TTC14 NCOA5 RP11-835E18.4 LMBR1L SCML2P2 ABCD4 IFT27 STX16-NPEPL1 KCNE5 KREMEN1 WDR48 ISL1 PAX6 RTN1 LUC7L3 DNAAF9 GOLGA6L4 NBPF12
